# mitochondrial ribosome assembly

Organism: Xenopus tropicalis
Source: Gene Ontology annotations
Aspect: biological process
Evidence codes: IBA biological aspect of ancestor; IEA electronic annotation

The aggregation, arrangement and bonding together of the mitochondrial ribosome and of its subunits.

Genes annotated directly (4):
- mterf3 (mitochondrial transcription termination factor 3): involved in, IBA
- mterf4 (mitochondrial transcription termination factor 4): acts upstream of or within, IEA
- ngrn (neugrin, neurite outgrowth associated): involved in, IBA
- rcc1l (RCC1 like): involved in, IBA

Further genes annotated to more specific terms (4):
ddx28, gtpbp10, mrm2, mtg1

Identifier: GO:0061668
Parent terms: is a ribosome assembly
Child terms with annotated genes: mitochondrial large ribosomal subunit assembly (4)
